GO term: translational readthrough
Species: Drosophila melanogaster
Database: Gene Ontology annotations
Description: The continuation of translation beyond a stop codon by the use of a special tRNA that recognizes the UAG and UGA codons as modified amino acids, rather than as termination codons.
Identifier: GO:0006451
Parent terms: is a translational elongation; is a regulation of translation
Child terms with annotated genes: selenocysteine incorporation (3)
Aspect: biological process
Evidence codes: IDA direct assay

Genes annotated directly (1):
- GAPsec (GTPase activating protein, SECIS-dependent read-through): involved in, IDA PMID:18772345

Further genes annotated to more specific terms (3):
eEFSec Sbp2 SecS
